GO term: choline transport
Species: Xenopus laevis
Database: Gene Ontology annotations
Description: The directed movement of choline into, out of or within a cell, or between cells, by means of some agent such as a transporter or pore. Choline (2-hydroxyethyltrimethylammonium) is an amino alcohol that occurs widely in living organisms as a constituent of certain types of phospholipids and in the neurotransmitter acetylcholine.
Identifier: GO:0015871
Parent terms: is a nitrogen compound transport
Aspect: biological process
Evidence codes: ISS sequence or structural similarity

Genes annotated directly (3):
- slc44a1.L (solute carrier family 44 (choline transporter), member 1 L homeolog): acts upstream of or within, ISS
- slc44a2.L (solute carrier family 44 (choline transporter), member 2 L homeolog): acts upstream of or within, ISS
- slc44a4.L (solute carrier family 44 member 4 L homeolog): acts upstream of or within, ISS
